Organism: Arabidopsis thaliana
Source: miEAA, GO Annotations indirect mature

microRNAs (3):
- ath-miR398b-3p
- ath-miR398a-3p
- ath-miR398c-3p

microRNA set: thylakoid (GO:0009579)
